Organism: Homo sapiens
Source: miEAA, miRTarBase mature

microRNAs (41):
hsa-let-7e-5p, hsa-miR-122b-3p, hsa-miR-1252-5p, hsa-miR-192-5p, hsa-miR-200b-3p, hsa-miR-200c-3p, hsa-miR-21-3p, hsa-miR-25-3p, hsa-miR-28-3p, hsa-miR-30a-5p, hsa-miR-30b-5p, hsa-miR-30c-5p, hsa-miR-30d-5p, hsa-miR-30e-5p, hsa-miR-32-5p, hsa-miR-323b-3p, hsa-miR-323b-5p, hsa-miR-34a-5p, hsa-miR-3606-3p, hsa-miR-363-3p, hsa-miR-367-3p, hsa-miR-410-5p, hsa-miR-4275, hsa-miR-4282, hsa-miR-429,
hsa-miR-4434, hsa-miR-4516, hsa-miR-4531, hsa-miR-4666a-5p, hsa-miR-4693-3p, hsa-miR-494-5p, hsa-miR-509-3p, hsa-miR-513a-3p, hsa-miR-513c-3p, hsa-miR-5703, hsa-miR-603, hsa-miR-652-3p, hsa-miR-6770-5p, hsa-miR-8070, hsa-miR-92a-3p, hsa-miR-92b-3p

microRNA set: UHRF1BP1
